Organism: Mus musculus
Source: Gene Ontology annotations
Aspect: biological process
Evidence codes: IDA direct assay; IEA electronic annotation; IMP mutant phenotype; ISO sequence orthology

Genes annotated directly (6):
- Adcyap1 (adenylate cyclase activating polypeptide 1): involved in, IEA; ISO
- Defb25 (defensin beta 25): involved in, ISO
- Mavs (mitochondrial antiviral signaling protein): involved in, ISO
- Mcoln2 (mucolipin 2): acts upstream of or within, IMP (occurs in macrophage) PMID:26432893
- Ticam2 (TIR domain containing adaptor molecule 2): involved in, IDA PMID:18297073; IEA; ISO
- Trpv4 (transient receptor potential cation channel, subfamily V, member 4): involved in, IMP (occurs in adipocyte) PMID:23021218

GO term: positive regulation of chemokine (C-C motif) ligand 5 production
Any process that activates or increases the frequency, rate, or extent of production of chemokine (C-C motif) ligand 5.
Identifier: GO:0071651
Synonyms: positive regulation of CCL5 production; positive regulation of RANTES production; positive regulation of Regulated upon Activation, Normal T-cell Expressed, and Secreted production
Parent terms: is a positive regulation of chemokine production; is a regulation of chemokine (C-C motif) ligand 5 production
Regulates: positively regulates chemokine (C-C motif) ligand 5 production
